Organism: Homo sapiens
Source: Enrichr library IDG Drug Targets 2022
Set type: protein targets of a drug or compound
Resource: https://drugcentral.org/

Genes (13):
PTGS1, PPARG, PPARD, FFAR1, F3, PPARA, FFAR4, KCNB1, ADORA1, CYP19A1, FABP3, FABP4, PTGS2

Gene list: Linoleic Acid
